Organism: Schizosaccharomyces pombe
Source: PomBase single-locus phenotype annotations

Genes whose perturbation gives this phenotype (1):
- ste20 (target of rapamycin complex 2 subunit ste20): ste20-3 (unknown, Not assayed or wild type, Enzyme assay data) PMID:10467002; ste20delta (deletion, Enzyme assay data) PMID:10467002

Phenotype: increased cellular methylamine level
A cell phenotype observed in the vegetative growth phase of the life cycle in which the amount of methylamine measured in a cell is higher than normal.
Identifier: FYPO:0001154
Synonyms: increased cellular methylamine level during vegetative growth
Parent terms: is a increased level of substance in cell during vegetative growth
